RNA N6-methyladenosine methyltransferase complex
Homo sapiens, Gene Ontology annotations

A RNA methyltransferase complex that catalyzes the post-transcriptional methylation of adenosine to form N6-methyladenosine (m6A). In budding yeast, the MIS complex consists of Mum2p, Ime4p and Slz1p. In vertebrates, the complex consists of METTL3, METTL14 and associated components WTAP, ZC3H13, VIRMA, CBLL1/HAKAI and in some cases of RBM15 (RBM15 or RBM15B).

Identifier: GO:0036396
Synonyms: Mum2, Ime4, and Slz1 complex; WMM complex
Parent terms: is a methyltransferase complex
Aspect: cellular component
Evidence codes: IBA biological aspect of ancestor; IDA direct assay; IEA electronic annotation; IMP mutant phenotype; IPI physical interaction; TAS traceable author statement

Genes annotated directly (11):
- METTL4 (methyltransferase 4, N6-adenosine): part of, IMP PMID:36354136; IEA
- METTL14 (methyltransferase 14, N6-adenosine-methyltransferase non-catalytic subunit): part of, IDA PMID:24316715; IDA PMID:24981863; IDA PMID:27627798; IDA PMID:29290617; 6 more
- WTAP (WT1 associated protein): part of, IDA PMID:24316715; IDA PMID:24407421; IDA PMID:24981863; IDA PMID:29348140; 4 more
- METTL5 (methyltransferase 5, N6-adenosine): part of, IPI PMID:34948388
- METTL3 (methyltransferase 3, N6-adenosine-methyltransferase complex catalytic subunit): part of, IDA PMID:24316715; IDA PMID:24407421; IDA PMID:24981863; IDA PMID:27602518; 9 more
- RBM15B (RNA binding motif protein 15B): part of, IDA PMID:27602518; IEA
- CBLL1 (Cbl proto-oncogene like 1): part of, IDA PMID:29507755; IPI PMID:29507755; IEA
- VIRMA (vir like m6A methyltransferase associated): colocalizes with, IDA PMID:24981863 | part of, IDA PMID:29507755; IPI PMID:29507755; IBA; IEA
- ZC3H13 (zinc finger CCCH-type containing 13): part of, IDA PMID:29507755; IPI PMID:29507755; IBA
- TRMT112 (tRNA methyltransferase activator subunit 11-2): part of, IPI PMID:34948388
- RBM15 (RNA binding motif protein 15): part of, IDA PMID:27602518; IEA
